Organism: Homo sapiens
Source: Harmonizome dataset DisGeNET Gene-Disease Associations
Set type: disease
Association: gene-disease associations curated from genetic association studies
Measurement: genetic association by data aggregation from genome-wide association and other genetic association studies

Genes (16):
- TESC (tescalcin)
- TSHZ1 (teashirt zinc finger homeobox 1)
- RBBP7 (RB binding protein 7, chromatin remodeling factor)
- GLI1 (GLI family zinc finger 1)
- EZH2 (enhancer of zeste 2 polycomb repressive complex 2 subunit)
- ACTB (actin beta)
- PTCH1 (patched 1)
- SUFU (SUFU negative regulator of hedgehog signaling)
- TSC2 (TSC complex subunit 2)
- SUZ12 (SUZ12 polycomb repressive complex 2 subunit)
- POMC (proopiomelanocortin)
- TSC1 (TSC complex subunit 1)
- MYOD1 (myogenic differentiation 1)
- SLC12A3 (solute carrier family 12 member 3)
- CLVS1 (clavesin 1)
- MTOR (mechanistic target of rapamycin kinase)

Gene list: Rhabdomyoma
A benign tumor of striated muscle. (Human Phenotype Ontology, HP_0009730)
Link: https://www.disgenet.org/browser/0/1/0/C0035411
